# aanat

Organism: Homo sapiens
Source: Harmonizome dataset GeneRIF Biological Term Annotations
Set type: biological term
Association: gene-biological term associations from literature-supported statements describing functions of genes
Measurement: association by literature curation

aralkylamine N-acetyltransferase. The protein encoded by this gene belongs to the acetyltransferase superfamily. It is the penultimate enzyme in melatonin synthesis and controls the night/day rhythm in melatonin production in the vertebrate pineal gland. Melatonin is essential for the function of the circadian clock that influences activity and sleep. This enzyme is regulated by cAMP-dependent phosphorylation that promotes its interaction with 14-3-3 proteins and thus protects the enzyme against proteasomal degradation. This gene may contribute to numerous genetic diseases such as delayed sleep phase syndrome. Alternatively spliced transcript variants encoding different isoforms have been found for this gene. [provided by RefSeq, Oct 2009] (NCBI Entrez Gene Database, 15)

Genes (3):
AANAT, EDN1, FOXO1
